Organism: Mus musculus
Source: Rat Genome Database disease ontology annotations
Evidence codes: IEP expression pattern; IMP mutant phenotype; ISO sequence orthology

Genes annotated directly (27):
- Ace (angiotensin I converting enzyme): ISO from CTD PMID:15381116
- Ccl11 (C-C motif chemokine ligand 11): ISO PMID:20644177
- Ccl2 (C-C motif chemokine ligand 2): IMP PMID:19617401
- Ccl3 (C-C motif chemokine ligand 3): ISO PMID:32407669
- Ccl4 (C-C motif chemokine ligand 4): ISO PMID:20957032
- Ccr1 (C-C motif chemokine receptor 1): IMP PMID:15254170
- Cd68 (CD68 antigen): IEP PMID:12581500
- Cxcl1 (C-X-C motif chemokine ligand 1): ISO PMID:19671179
- Cxcl10 (C-X-C motif chemokine ligand 10): IEP PMID:17655904
- Cxcl15 (C-X-C motif chemokine ligand 15): ISO PMID:32407669
- Cxcl16 (C-X-C motif chemokine ligand 16): ISO PMID:32407669
- Cxcl2 (C-X-C motif chemokine ligand 2): ISO PMID:19671179
- Cxcl9 (C-X-C motif chemokine ligand 9): IEP PMID:17655904
- Fgf10 (fibroblast growth factor 10): IEP PMID:27322618; IMP PMID:27322618 | treatment, IMP PMID:27322618
- Fgfr2 (fibroblast growth factor receptor 2): IEP PMID:27322618; IMP PMID:27322618
- Gstk1 (glutathione S-transferase kappa 1): IEP PMID:22355371
- Hmox1 (heme oxygenase 1): IEP PMID:8843786
- Ifnar1 (interferon (alpha and beta) receptor 1): disease progression, IMP PMID:21383977
- Il10 (interleukin 10): treatment, IEP PMID:25219125
- Il15 (interleukin 15): IMP PMID:20335267
- Il17ra (interleukin 17 receptor A): ISO PMID:32407669
- Il1b (interleukin 1 beta): ISO PMID:32407669
- Il1rn (interleukin 1 receptor antagonist): ISO PMID:32407669
- Il4ra (interleukin 4 receptor, alpha): ISO PMID:32407669
- Mif (macrophage migration inhibitory factor (glycosylation-inhibiting factor)): IMP PMID:19941385
- Tlr9 (toll-like receptor 9): ISO PMID:19539691
- Tnf (tumor necrosis factor): treatment, IEP PMID:25219125

Disease: viral pneumonia
A pneumonia described as an inflammatory illness of the lung commonly caused by viruses such as influenza virus, parainfluenza, adenovirus, rhinovirus, herpes simplex virus, respiratory syncytial virus, hantavirus, and cytomegalovirus.
Identifier: DOID:10533
Synonyms: viral pneumonias
Parent terms: is a pneumonia; is a viral infectious disease
